Regulator: mmu-miR-376b-3p
Species: Mus musculus
Database: RegNetwork

Targets (241):
2410004B18Rik, 4930503B20Rik, 4930503L19Rik, Acp1, Adamtsl3, Aggf1, Akap7, Aldoa, Ambra1, Angptl1, Ank2, Anln, Arid4b, Armcx2, Atp6v1a, Atp6v1g1, Atr, BC022687, BC094916, Bend7, Bnc1, Bptf, C87414, C87499, Cadm4,
Calr, Ccdc150, Cd55b, Cdr2, Cebpb, Celf2, Cept1, Cers5, Chchd4, Chd9, Chst4, Chst8, Cks1b, Clasp2, Cmtm2a, Cnot6, Cntn4, Coasy, Col4a5, Coxfa4l3, Cplane1, Ctbp2, Ctnna1, Cxcl17, Cysltr1,
Dach1, Dcaf5, Dcc, Dcp1a, Defb12, Diaph2, Dlx5, Dpyd, Dscaml1, Dst, Dusp1, Ebf2, Efna1, Ei24, Eif1b, Eif4b, Ermn, Etaa1, Fam131b, Fam204a, Fam228a, Fbxo11, Fermt2, Fgf14, Fgf7,
Fmn2, Fut9, Gabrq, Gadd45a, Galk2, Galnt1, Gckr, Gm815, Gorasp1, Gpatch1, Gpr180, Gprc5c, Gpx3, Gramd2b, Grik5, Grm8, Gvin1, Gxylt2, H2az1, Hdac9, Hdx, Hebp1, Hes5, Hnrnpa0, Hnrnpa2b1,
Hnrnph2, Hoxa5, Hoxb5, Hoxd9, Hprt1, Hspa1l, Hycc2, Igf1r, Igsf3, Inava, Itgav, Ivl, Jcad, Jdp2, Katnal1, Katnbl1, Kcnmb2, Khdrbs3, Klhl13, Kpna2, Kpna4, Krcc1, Krt10, Lamc1, Lrif1,
Man1a, Mbd5, Mcpt2, Mcts1, Med12l, Mfsd2a, Mien1, Mmadhc, Mtfr1l, Mynn, Nfatc3, Nfib, Nfkbiz, Nfxl1, Nrn1, Nup35, Nup58, Oaz3, Olfml1, Opn5, Orai1, Orc5, Oxld1, Pax9, Pcdh9,
Pdgfd, Pdia6, Pdzk1ip1, Pex12, Pik3r1, Pkd2l1, Plac8, Plekhb1, Plxna2, Pon2, Ppm1b, Ppm1g, Ppp1r10, Ppp1r3f, Ppt2, Pramel17, Pramel4, Prkcd, Prkd1, Psma5, Psrc1, Ptdss1, Ptgs1, Ptma, Rad54l2,
Rapgefl1, Rbm27, Rffl, Rfx7, Rgs7bp, Rragb, Rybp, Scg2, Scin, Scyl2, Sdf2l1, Sec24b, Selenoi, Semg1, Septin7, Serinc4, Serinc5, Serpinb12, Setd7, Sidt2, Sip1, Sir2l1, Skp2, Slc10a7, Slc17a1,
Slc25a14, Slc4a10, Slit2, Smad7, Smarca2, Snx7, Sp1, Spink5, Spmip8, Spopl, Spp1, Srsf11, Stmnd1, Sugt1, Synj1, Taf12, Taf7, Tbc1d32, Tbl1xr1, Tiam1, Timm17a, Tm6sf1, Tmem35b, Top2a, Tsnax,
Ubr5, Unc45b, Usp49, Usp5, Vldlr, Vpreb3, Vps54, Washc5, Wnt3a, Wwtr1, Ythdc2, Zbtb7a, Zfhx3, Zfp407, Zfp943, Zfr
